Organism: Homo sapiens
Source: Enrichr library GO Biological Process 2026
Set type: genes annotated to a Gene Ontology biological process
Resource: http://www.geneontology.org/

Genes (62):
FOXP3, UBASH3B, DDAH1, MC5R, GGT7, SH2B3, KEAP1, PDCD1, ACVR1, KIF26A, SLIT2, MAP2K5, MAPK7, WFS1, AMBP, MPIG6B, EPHA4, THY1, AQP11, WDR41, CASK, SOCS5, APPL2, SPINK5, IGFBP3,
SRMS, ALOX5, KLF4, HHIP, MCTP1, HLA-G, SMCR8, USP25, CLU, RTEL1, RBX1, SIRT1, LYN, ERBB3, C9orf72, BRAP, TLE5, SOCS2, FCGR2B, CLEC12A, PTPN1, ADRA2A, NLRP12, RPS3, INPP5D,
PIM3, VHL, MACROH2A1, POMC, EPHA5, APOA1, NR1H2, COL3A1, NMU, LPCAT3, KLF7, NR1H3

Gene list: Negative Regulation of Response to Stimulus (GO:0048585)
